proton-transporting two-sector ATPase complex, proton-transporting domain
Candida albicans SC5314, Gene Ontology annotations

A protein complex that forms part of a proton-transporting two-sector ATPase complex and carries out proton transport across a membrane. The proton-transporting domain (F0, V0, or A0) includes integral and peripheral membrane proteins.

Identifier: GO:0033177
Parent terms: is a membrane protein complex; part of proton-transporting two-sector ATPase complex
Child terms with annotated genes: proton-transporting V-type ATPase, V0 domain (7)
Aspect: cellular component
Evidence codes: IEA electronic annotation

Genes annotated directly (3):
- CAALFM_C113280CA (H(+)-transporting V0 sector ATPase subunit c''): part of, IEA
- CUP5 (H(+)-transporting V0 sector ATPase subunit c): part of, IEA
- VMA11 (H(+)-transporting V0 sector ATPase subunit c'): part of, IEA

Further genes annotated to more specific terms (4):
CAALFM_C110750CA, STV1, VMA6, VPH1
